GO0008853 exodeoxyribonuclease iii activity
Mus musculus, miEAA, miRWalk GO mature

microRNAs (1):
mmu-miR-124-3p
